Organism: Homo sapiens
Source: Gene Ontology annotations
Aspect: biological process
Evidence codes: IBA biological aspect of ancestor; IDA direct assay; IEA electronic annotation; IEP expression pattern; IMP mutant phenotype; ISS sequence or structural similarity; NAS non-traceable author statement; TAS traceable author statement

Genes annotated directly (32):
- BMI1 (BMI1 proto-oncogene, polycomb ring finger): involved in, IMP PMID:24623306
- CREBZF (CREB/ATF bZIP transcription factor): involved in, IEP PMID:15705566
- DNMT3L (DNA methyltransferase 3 like): involved in, IDA PMID:12202768
- EPC1 (enhancer of polycomb 1): acts upstream of or within, IDA PMID:10976108
- EZH2 (enhancer of zeste 2 polycomb repressive complex 2 subunit): involved in, IDA PMID:20154697; IMP PMID:24623306; TAS
- HDAC1 (histone deacetylase 1): involved in, IMP PMID:19057576
- HDAC4 (histone deacetylase 4): involved in, IDA PMID:10869435; IDA PMID:18614528; IMP PMID:18850004; IMP PMID:24413532
- HDAC5 (histone deacetylase 5): involved in, NAS PMID:24413532
- HDAC6 (histone deacetylase 6): involved in, IMP PMID:24413532
- HDAC9 (histone deacetylase 9): involved in, IDA PMID:11535832; IDA PMID:12590135; IDA (has input LPL; occurs in macrophage) PMID:28855441; ISS PMID:21708950
- HEMK2 (HemK methyltransferase 2, ETF1 glutamine and histone H4 lysine): involved in, IDA PMID:30017583
- IFI16 (interferon gamma inducible protein 16): involved in, IMP PMID:24413532
- ING2 (inhibitor of growth family member 2): involved in, TAS PMID:21124965
- MACROH2A1 (macroH2A.1 histone): involved in, IMP PMID:19734898; IMP (has input POU5F1; happens during endodermal cell differentiation; has input SOX2) PMID:23595991; IMP PMID:24071584
- MACROH2A2 (macroH2A.2 histone): involved in, IMP PMID:19734898
- METTL4 (methyltransferase 4, N6-adenosine): involved in, ISS
- MPHOSPH8 (M-phase phosphoprotein 8): involved in, IDA PMID:26022416; NAS PMID:26022416; IDA PMID:29211708; IDA PMID:39013473
- MTA1 (metastasis associated 1): involved in, IMP PMID:24413532
- MTF2 (metal response element binding transcription factor 2): involved in, IBA
- PHF1 (PHD finger protein 1): involved in, IBA
- PHF19 (PHD finger protein 19): involved in, IMP PMID:23104054; IBA; IEA
- PPHLN1 (periphilin 1): involved in, IDA PMID:26022416; NAS PMID:26022416; IDA PMID:39013473; IDA PMID:39658355; 1 more
- PPM1D (protein phosphatase, Mg2+/Mn2+ dependent 1D): involved in, IMP PMID:23242139; IBA; IEA
- SDR16C5 (short chain dehydrogenase/reductase family 16C member 5): involved in, IDA PMID:16691198
- SIRT6 (sirtuin 6): involved in, IMP (has input ISG15) PMID:21847107
- SMYD5 (SMYD family member 5): involved in, ISS; IBA; IEA
- SUV39H2 (SUV39H2 histone lysine methyltransferase): involved in, ISS
- TASOR (transcription activation suppressor): involved in, IDA PMID:26022416; NAS PMID:26022416; IDA PMID:29211708; IDA PMID:33009411; 2 more
- TASOR2 (transcription activation suppressor family member 2): involved in, IDA PMID:39013473; IEA
- TFAP2C (transcription factor AP-2 gamma): involved in, IMP PMID:24413532
- TRIM27 (tripartite motif containing 27): acts upstream of or within, IDA PMID:10976108
- TRIM37 (tripartite motif containing 37): involved in, IDA PMID:25470042; IEA

Genes annotated directly: involved in, ISS; IEA (4):
PCID2 SAMD7 CHEK1 RIF1

Genes annotated directly: involved in, IEA (4):
DOT1L, LHX2, SIRT7, SUV39H1

Complexes and other annotated entities (1):
- HUSH epigenetic repressor complex: involved in, NAS PMID:26022416

Further genes annotated to more specific terms (225):
PHC1, Homo sapiens (human) non-protein coding CDKN2B-AS1:61, TRIP12, CENPV, CBX6, H2AZ2, BAHD1, RSF1, PHC2, HMGA2, LCOR, RBBP7, Homo sapiens (human) non-protein coding CDKN2B-AS1:5, Homo sapiens (human) HSALNT0147408, KMT5A, Homo sapiens (human) non-protein coding CDKN2B-AS1:3, MBD1, LMNA, Homo sapiens (human) non-protein coding CDKN2B-AS1:46, H2AC4, XIST, Homo sapiens (human) non-protein coding CDKN2B-AS1:59, RYBP, SMARCA4, HAT1,
Homo sapiens (human) HSALNT0351369, KCNQ1OT1, MGA, KMT2D, Homo sapiens (human) non-protein coding CDKN2B-AS1:45, L3MBTL1, HDAC3, Homo sapiens (human) non-protein coding CDKN2B-AS1:52, BAZ2A, Homo sapiens (human) non-protein coding CDKN2B-AS1:43, USP7, HNRNPU, H2AX, Homo sapiens (human) HSALNT0147411, PIWIL1, PRMT5, H2AC20, CDYL, PARTICL, SMARCA1, EHMT2, SKP1, LMNB2, LMNB1, H2AC7,
SUZ12, DNMT1, KDM5A, UHRF1, Homo sapiens (human) non-coding RNA, TNP1, TDRD3, WT1, H2AC21, HOTAIR, Homo sapiens (human) non-protein coding CDKN2B-AS1:19, MBD3, Homo sapiens (human) non-protein coding CDKN2B-AS1:10, CBX5, AUTS2, MBD3L1, CBX1, JARID2, MORC2, Homo sapiens (human) non-protein coding CDKN2B-AS1:57, SIN3A, MAEL, MBD2, ZNF304, SIRT1,
G2E3, H2AC14, PHC3, PCGF1, Homo sapiens (human) HSALNT0147409, ARB2BP, Homo sapiens (human) non-protein coding CDKN2B-AS1:72, MYC, HELLS, L3MBTL2, CSNK2A2, ZNF512, Homo sapiens (human) non-protein coding CDKN2B-AS1:69, SPOCD1, BCORL1, PCGF2, Homo sapiens (human) non-protein coding CDKN2B-AS1:17, PCGF5, PIWIL4, Homo sapiens (human) HSALNT0147410, RBBP4, ATF7IP, YTHDC1, HNRNPK, ZNF512B,
MBD3L5, RBM15, RESF1, CSNK2B, MBD3L4, Homo sapiens (human) non-protein coding CDKN2B-AS1:74, Homo sapiens (human) non-protein coding CDKN2B-AS1:53, Homo sapiens (human) non-protein coding CDKN2B-AS1:9, Homo sapiens (human) non-protein coding CDKN2B-AS1:44, HMGB1, EPOP, H2AC25, Homo sapiens (human) HSALNT0147412, Homo sapiens (human) non-protein coding CDKN2B-AS1:60, BRCA1, SIRT2, MOV10L1, DDX4, Homo sapiens (human) non-protein coding CDKN2B-AS1:71, Homo sapiens (human) non-protein coding CDKN2B-AS1:15, MBD3L3, Homo sapiens (human) non-protein coding CDKN2B-AS1:54, H2AB2, H2AC12, Homo sapiens (human) non-protein coding CDKN2B-AS1:14,
TNRC18, TRIM28, Homo sapiens (human) non-protein coding CDKN2B-AS1:48, Homo sapiens (human) non-protein coding CDKN2B-AS1:51, DNMT3A, Homo sapiens (human) non-protein coding CDKN2B-AS1:18, H2AC11, PCGF3, Homo sapiens (human) non-protein coding CDKN2B-AS1:62, ZNF445, ATRX, TDRD12, ZNFX1, Homo sapiens (human) non-protein coding CDKN2B-AS1:55, SMARCA2, PCGF6, UBR5, PIWIL2, SPTY2D1, H1-0, RBM15B, H2AL1Q, MAX, SMARCA5, TEX15,
BCOR, CDKN2B-AS1, SCMH1, Homo sapiens (human) non-protein coding CDKN2B-AS1:67, CBX3, MECP2, Homo sapiens (human) non-protein coding CDKN2B-AS1:11, LBR, UHRF2, HDAC2, H2AC6, FKBP6, RNF2, ARB2A, KDM2B, RB1, Homo sapiens (human) non-protein coding CDKN2B-AS1:13, RING1, Homo sapiens (human) non-protein coding CDKN2B-AS1:27, NRDE2, Homo sapiens (human) non-protein coding CDKN2B-AS1:16, TDRD9, UBR2, AEBP2, BEND3,
CBX4, BAP1, MBD3L2B, Homo sapiens (human) non-protein coding CDKN2B-AS1:12, EED, DAXX, Homo sapiens (human) non-protein coding CDKN2B-AS1:50, H1-9P, E2F6, C19orf84, Homo sapiens (human) LHRI_LNC1482.35, H2AZ1, PTENP1-AS, H2AP, BAZ2B, Homo sapiens (human) non-protein coding CDKN2B-AS1:68, H2AJ, CBX7, Homo sapiens (human) non-protein coding CDKN2B-AS1:47, KAT8, SETDB1, CBX8, TDRD1, H2AC18, EHMT1,
Homo sapiens (human) non-protein coding CDKN2B-AS1:73, H2AL3, Homo sapiens (human) non-protein coding CDKN2B-AS1:8, Homo sapiens (human) non-protein coding CDKN2B-AS1:56, MBD3L2, SMARCAD1, YAF2, CBX2, TFDP1, TDRD5, SMCHD1, RRP8, H1-2, HDAC8, LRIF1, SPIN1, Homo sapiens (human) non-protein coding CDKN2B-AS1:70, H2AB1, SPEN, CSNK2A1, RLIM, METTL3, H2AC1, EZH1, Homo sapiens (human) non-protein coding CDKN2B-AS1:4

GO term: negative regulation of gene expression, epigenetic
An epigenetic process that silences gene expression at specific genomic regions through chromatin remodeling either by modifying higher order chromatin fiber structure, nucleosomal histones, or the cytosine DNA methylation.
Identifier: GO:0045814
Synonyms: down regulation of gene expression, epigenetic; down-regulation of gene expression, epigenetic; downregulation of gene expression, epigenetic
Parent terms: is a negative regulation of gene expression; is a epigenetic regulation of gene expression
Child terms with annotated genes: heterochromatin formation (236); negative regulation of gene expression via chromosomal CpG island methylation (13)
